Organism: Homo sapiens
Source: Harmonizome dataset ChEA Transcription Factor Targets
Set type: transcription factor
Association: target gene-transcription factor associations from low-throughput or high-throughput transcription factor functional studies
Measurement: association by data aggregation

Genes (1955):
LY75, FCER1A, EXOC6, AJUBA, PLA2G4D, LILRP2, LOC100240734, MTHFD2, MN1, TMEM132A, UBOX5, C17orf78, MIR4289, HSP90AB4P, GRIN2D, NR2C1, PPP1R16A, SLC75A1, CAVIN3, GTF2E2, OR1F1, TARS1, CANT1, LPCAT2, E2F2,
C1orf185, GNB3, CPNE6, SIN3A, MRPL4, FEM1B, SIRT5, SLC45A4, CFAP141, ORMDL3, COL28A1, DNAJB8, TNFRSF10A-DT, RDH12, H3C7, HSPD1, ZCCHC3, FYN, RBM45, MATCAP1, IZUMO4, CD9, GPAA1, C12orf71, CDHR1,
ZNF696, BACE1, CAPN15, CAMP, HM13, PACRGL, LOC339807, CALHM1, FAM110D, MIR433, NEDD9, RGPD4, CSDC2, RCBTB1, PRR29, PIAS1, AAGAB, CLASP1, FGFRL1, FN1, ANKRD13B, SMARCA2, MIR496, FAM163B, CYTH4,
OSGIN1, FEM1A, CFAP92, PIH1D1, MIR4316, PXN, MIR1181, MIR365A, KCNH4, HOXC6, ILK, HIVEP3, DISP1, MIR3921, ZNF444, KIFBP, IQGAP2, CCDC40, PGGHG, CACNG5, SLC26A6, TLX2, LIPM, LRP2BP, MX2,
PIK3C2B, STPG4, CNTN2, ASPG, OGDH, CD48, ACTC1, NMNAT1, MIR1909, RDH10, SUMF1, OR2V2, DEK, SYT12, TREX2, HLX, LOC441025, TNNI3K, EDC3, PPCS, LMOD2, PPP1CA, FASTKD3, PRPF31, PPDPF,
FAM178B, MIR1253, MTUS1, IDI2, KCNJ14, SNORD78, TJAP1, DDX17, LOC148696, EEF1AKMT2, S100A7, IL27, WFDC1, FSTL1, TPSAB1, PRTN3, CXXC5, MARCHF2, ZNF706, LSMEM2, BTF3P11, NPIPB3, GPHA2, ISL2, LACRT,
NEURL1, CAMK1D, RSPRY1, SLC5A6, MIR516B2, OR52E4, TAAR8, SLU7, RIN2, FCSK, INO80, RORC, PIGM, CSGALNACT2, LOC100505782, PRSS57, CATSPERB, LCE2C, GPR162, HOXC5, SAT2, TRIM8, AKR1B15, SSC5D, NPPA,
OR13C5, MIR4465, SNORA71C, CDC42EP1, BROX, MIR487A, SNORD81, ITPRIPL1, IGLON5, MAP4, FCHO1, ART4, DPH3, TTYH2, MIR1178, OR2B2, PLXND1, PLEKHG4, TOX2, C2CD3, KIAA1614, ZNF827, H1-5, IFT88, SNORD83A,
AGPAT5, RTN4R, GAS5, EI24, INAVA, MRPL43, IFT43, SPEN-AS1, LILRA2, COQ6, FGF12, C1QTNF2, POU5F1P3, MIR4635, BTBD6, HIPK1, WDR83OS, TFPT, PEF1, RMP64, SHROOM3, HABP4, CIITA, ADO, DYRK2,
ZNF609, APOBEC3C, MIR655, NANOS2, GALNT15, G6PC1, PRLH, ANAPC4, ZBTB10, IKBKB, JAK2, SPIDR, NTSR2, LRRC55, PITPNB, MTAP, FBXO34, GRAMD2A, GNA15, AP1B1P1, DLG2, HSPA2, PLEKHO2, ELOA3BP, ZNHIT2,
LOC374443, ETHE1, ATG16L1, MAPKAPK5-AS1, QRSL1, DBNDD2, ZNF583, CYP2G1P, MTRR, TUBA4A, CKLF, ZPBP2, TMEM54, SPIN2A, UBE2Q2, ANAPC15, FANCF, PPARGC1B, GNGT1, HERPUD2, ROBO3, ZBED8, RPL6, EAF1, TAF15,
BAG2, MED6, CHD7, RPGRIP1, LOC63930, GM2A, KCTD19, CRAMP1, TIGD7, GPR19, MIR3173, STK38, SNORD4B, MARS2, TCERG1, PLEK2, ABCD4, SEPTIN1, PDE6C, BMS1P4, TMEM86A, MAPKAPK5, LCN1, TIMM8B, KRABD4,
GUK1, DDX50, KRT39, LINC00299, EXOC3, CFL1P1, TMEM259, SPATA8, LCE3C, ZNF626, C5orf58, BRK1, IFNAR2, STAMBPL1, RNF115, WFS1, EIF2AK3, RGS1, SLC25A22, KLRC2, RPL37A, POP7, PLG, IFNA2, ICAM1,
DUS2, SNORD56, PPP4R3A, COX11, PROC, SNAPC4, MYLK, KRT81, MYH7B, ENTREP2, EEF2K, UNG, NCAPH, MIR3939, DOCK8, LOC115110, POM121L10P, MAP3K11, DACT3, RNF4, ATP1A3, USP39, IQCH, FNDC5, KRTCAP2,
STXBP4, CIB4, RBP7, MIR1205, LINC00696, BMPER, ROMO1, POLB, LIF, HBA1, MFSD12, TLN1, ARCN1, NONO, KCNQ2, SHC2, TMCC3, CNN2, TACR2, CUL1, TPX2, ST3GAL1, SLC9A3, GRK6, HNRNPKP3,
CLEC4E, RSPH4A, PGBDF, MAF1, IRS1, UBXN4, KALRN, LOC286238, ANKRD46, MTHFD1, PSME3IP1, IL12RB1, SIT1, IL7R, FASTKD5, CDK5R2, MIR203B, CA7, MIR519C, ABI2, F13B, ROM1, SYNJ2BP, ITGA5, MIR377,
NOTCH1, POFUT3, NAA40, UFD1, CD209, CALM2, ZNF436, ZNF525, FXYD2, LRRC37B, PAX3, IRF1, RGS14, MYLK2, RPL35, VPS13B, CSTB, SPTSSA, DNMBP, H2AC15, MIR4265, TBP, NKPD1, C8G, TLR8,
COA1, SLC26A11, FAM184B, POPDC1, ANAPC5, AIDA, SCN2A, POTED, MUC5B, OMA1, LOC643486, ATP8B2, BEND4, SLC41A3, ZNF625, CD300E, SLC39A3, ISX, FAM3B, SNORD110, PRRG2, VPS25, OLFML1, LOXHD1, AKAP8L,
LOC100272217, ZMAT2, GP1BB, FAM161B, GRK2, ATP5PO, LRP6, NDRG1, RHBDL1, LOC100133315, GPM6B, MIR4443, OVCA2, GTSE1-DT, OSGEP, PRSS36, CPSF4L, POPDC1-AS1, CCDC107, KMT2A, ZFAND2B, ERLN, LRRC36, KIAA0586, HHEX,
SCARNA4, PHACTR2, LINC00303, IL32, SLC14A1, TRIM37, TGFB3, SH2D6, PPAN, THAP3, BPIFA3, CHI3L2, TCP11, POLR3D, TP53BP2, TNFSF14, SNORD44, SNORD75, AGBL3, SNORD79, GDF11, TNFRSF8, AARS2, EXTL2, LILRB2,
LOC100130673, CLDN9, KRT23, TTPA, ANO1, XAB2, NTM, IGLL5, SFRP2, KCNT1, TMEM150A, MIR1227, HOXC13, PGAP2, SNCG, TMED4, PMP2, TM6SF2, LCE1A, RPL37, B3GNT3, SP2, SNORD74, DCTN4, REXO1,
C2CD4D, TARM1, HACD2, PEX14, IGFL1, RIMOC1, SVOP, COL5A1, RP1, LINC00208, PGPEP1, UBE4A, CCER1, ACRBP, GNG2, AMPD2, MIR769, KCNS2, CATSPER1, TCEA1, SMAD5, SDHD, GSS, CDR2L, MANBA,
LMNA, GOLGA6D, SNX21, TXNIP, POU5F1P4, MYBPC3, USHBP1, EXOSC2, IL17B, P3H4, ALG6, NMRK2, VAMP4, TCP11L2, PTCH1, AGRN, FABP12, ANKRD50, SOHLH1, EGOT, CYP2W1, LOC151484, C14orf39, MRPL54, LRRC15,
ELP1, HTR2B, SNORA80E, WDR53, SLC38A4, ZNF224, ZNF546, AP2A1, PSMA3, TRAPPC5, RNF151, SLC35F6, LILRA1, SYNGR3, AFF3, DNMT1, ZNF347, FAM53A, SYNGR2, GGA1, ARHGEF39, METTL26, CATSPER4, CALCB, ULBP2,
SSTR4, TAFAZZIN, YPEL4, GARIN1A, QSOX2, TBC1D22B, DNAJB6, FIGNL2, MGC16275, HSPB9, COL20A1, GP5, ZBTB37, ZNF75A, METTL27, CCDC24, ANXA8L1, H1-10, FFAR3, LINC02875, PI4KAP1, MFAP3, KIR3DX1, TMEM179, B3GNT7,
MIR551A, PCGF3, STAR, PRKACG, CAMK1G, NEK10, NF1, STK11, FZD2, LTBP3, DNER, EFCAB3, IQCC, FAM107B, MTMR12, DPH1, FLJ45079, NIF3L1, LENG8, UBLCP1, SLC12A9, FER1L4, SHCBP1L, SND1, AMZ1,
FEV, USP24, LCE1B, CR1L, JOSD1, OR10J3, TMEM163, CCDC61, ABHD11, WDFY2, LOC100131635, DEFB135, LRRC3, UBAP2L, COX16, LINC02909, NLRP6, SCGB2A2, PRSS30P, FAM209A, TRAPPC4, ABRACL, PEAK3, IGSF22, CFAP90,
LOC100506023, MIR671, TTC9B, SLC19A3, HERC4, UBALD2, CAMSAP3, FEZ1, PRTFDC1, BCAS2, KCNJ13, TNFRSF14, MIR639, NABP2, CALHM5, NKD2, ABCB1, MIR550B1, ANXA7, USP48, MIR2909, RASA1, COL2A1, MYD88, ACTR1A,
MRPS11, ORAI2, SLC26A9, SCYL2, TFAP2B, ATP1A1, TMEM81, POFUT1, ZNF385A, PLCD1, TSGA13, DMTF1, LOC729739, RHBDL3, SIGLEC8, LIN28A, GABPB1, KLHL36, PDCD1LG2, DDX27, AMZ2P1, ZNF407, RPL23AP32, COTL1, MYH6,
SIX6, ADCY9, KLK5, FAM120B, GET4, PALM2AKAP2, EXOC5, WFDC3, LYZL2, SNORD98, OTUB1, MAT2A, GRWD1, CRIP1, SNORD72, SLC25A41, MXD3, MAGOHB, CHLSN, DUSP11, KDELR1, DIRC3, MIR5095, TLK1, RRP8,
LOC100129917, MYH9, OR4C6, TLR7, SRRM3, ZNF251, CD44, OR8G5, MARCO, SPRR1A, MIR4716, BMAL1, ZNF48, PGD, LOC100132111, IRF6, UTF1, DFFA, CRY1, FBXL15, TNRC6C, LOC340357, RAMAC, HAUS1, RP9,
HOMEZ, SCAND3, HID1, PMM2, CCAR1, ANKRD35, PLPBP, ZDHHC19, SMCO1, TUBG1, ALDH7A1, RFX2, HTR3B, AXDND1, CTDNEP1, SNHG15, FAM241A, PRM2, CAPN1, TMEM186, SNX33, VIL1, CD82, ARIH2OS, EFS,
RNGTT, MAN2B1, MNAT1, RASSF10, DENND1C, CREBL2, AK2, CALY, OR2Y1, ENO2, PRAG1, MIR486-1, DKKL1, ZNF695, ACTBL2, HSD17B1, CSTF2, ZNF764, ADAM30, RNF175, KCNC4, GABPB1-IT1, SNORD105B, FBXW5, HYAL1,
BABAM1, ESPL1, POLE3, FARP1, WDR97, LIPA, CASTOR3P, TMEM233, MIR192, CLVS1, CCDC86, OR6C75, MTFMT, F10, FMO6P, IL18, UBE2A, ST3GAL3, CORO7, SLC35F4, BTBD2, LITAF, PPP4C, CHKA, SERPINB6,
KCNV2, ATP5MG, RFPL1, GATAD2A, PAEP, DDX11L2, OR10G2, ATXN7L1, ALG1L2, PANK4, EFNA1, WFIKKN1, DSCC1, MIR3182, LPCAT4, SCCPDH, LHFPL7, SSR4P1, WASL, SLC17A8, NDUFA3, LCMT2, PYGB, KRT10, RPS7,
CLIP2, TRIB3, EXOC3-AS1, LY86, CIT, LEP, GATD1, BTN2A3P, SHISAL2A, SH3GLB2, ERAS, NFU1, PSMC4, GRIP2, TENT2, STAM2, MFN2, SRMS, HNRNPLL, ZNF780B, IL4R, PDLIM3, PRXL2B, ANKRD6, STEEP1,
SLC7A5, CALM1, LTF, SPON2, S100A8, CEP57, ZMYM2, SEPTIN12, GTSE1, COL6A3, SNX27, ARFIP1, PRMT1, SDHAF4, KCNK17, PRSS16, TMEM170B, STAP2, MIR4446, CMTM2, LRRC52, GIT1, RRP1, ATAD5, CDH23,
TIGD4, CEP43, ZNF493, PPME1, PXDNL, CIROZ, BBS7, MAPDA, SNORD47, CARD11, LOC100130872, TAB1, MIR4749, CNIH3, BCAT1, CUL4A, ACSS2, DUSP16, LOC100287015, ABL1, DCAKD, TACSTD2, FUBP3, CEBPZ, SCGB1D4,
SLC18B1, CAPNS2, FERMT3, MIR630, ACTB, LOXL1, CCT6A2P, TEAD2, PAQR7, DCTN1, PSMB1, TSNAX, EIF3A, MIR1-1HG, ORC2, SERINC5, LAMC1, ZNF616, MIR4742, MAP3K5, BEST2, OR51V1, NOP2, TSPAN14, CDH24,
DNLZ, CREG2, ADISSP, RTP2, OR6C65, ARHGAP17, NOP14-AS1, FOXRED2, NOP56, ATRIP, UQCR11, PLK1, FLNB, DDX56, TRAF3IP3, REV1, VDAC3, FAM114A2, AEN, SCAF11, PYGL, ZSCAN23, FBH1, TM7SF2, RBM17,
ITGAM, TSPAN19, FBXO44, ABITRAM, SLC71A1, LIAT1, CARHSP1, FBXW9, EIF2S1, MIR181C, TUSC2, ABRAXAS1, WASF2, ZDHHC23, BRICD5, NDUFAF7, RHCE, CPLANE1, RGL1, CPXM1, LPIN1, SLC39A5, CES1, KIAA2013, MIR4513,
LOC729966, GPR45, SERINC2, MIR524, SLC17A9, GPR155, COPS7A, ERMP1, LZIC, CNPPD1, IFIT3, HIVEP2, BORCS6, HDAC6, MIGA2, MST1R, MIR4471, MYO7A, MLF1, LOC727896, SLC22A20P, SSBP4, ZNF436-AS1, KIF26A, RAB40C,
SNORD77, DCD, SRSF1, ATP5F1A, SMTNL2, TBC1D5, GSTM1, SLC35C1, TRIM65, LPCAT1, ICAM4, MIR3656, MIR4717, FKBP10, BPGM, LOC100129046, RFESD, LCOR, MIR4733, APBA3, SYNRG, CDC45, RTN2, AAK1, ZNF195,
IGF1, CEP104, EML3, S100A7P3, PACS1, ARMH3, KRT12, PRPSAP2, ANKRD39, ALLC, PCID2, RBSN, ACTA2, AP5M1, MUC1, RTN4RL1, SPRR2D, LOC440910, NRARP, PTK6, SLC30A8, KCTD20, STOML2, IWS1, OR52B6,
RAPGEF2, ZSCAN21, LCT, KPNA6, GAL, MIR4752, OR6C4, MCOLN3, MTA1, P3H3, ZDHHC14, MIR4756, IQUB, KLHL22, SMCR5, ZMYND12, L3MBTL1, DRC11, MRPL9, PLEKHH1, WBP2, LPAR5, SNORA52, RPL18A, COL16A1,
PYHIN1, CFLAR, CENPS, DNASE1L3, OR8G1, CT45A3, NUDT17, GTF3A, CHP2, MIR1287, TGFBR1, SLC6A6, CNOT12, RPS26, CRAT, MIR147A, LSP1, ETV6, DNPEP, TBX10, FBN3, ELFN2, PFKM, MAP1S, RGS4,
LENG1, PAFAH1B2, GMPR, LOC100507091, IZUMO2, SPPL2A, DPF2, PRPSAP1, CDC23, OAZ3, ADAMTS12, ZNF227, CDC37, VHL, NUP98, B9D2, TBC1D10A, SLC16A10, SLC51A, DNAL4, SPP1, SLC17A7, BHLHE23, LCN9, CD274,
LOC100652824, CARD9, MIR3944, RINT1, TTLL6, LCE6A, AKAP5, MBD3L2, FBXO2, THTPA, KLHL23, ZBTB7A, XPOT, FAM238A, MPG, MIR32, ZNF483, SPRR2A, PRDX6, GCC2, EGLN1, GJD4, MIR650, RECQL5, PSMF1,
SLC30A7, RRAGD, MIR4278, RGL3, SPAG6, DEFB116, CDH5, ADAMTS7, UBL4B, SDHAP3, ZNF775, PIK3R2, TNIP2, APOBEC3A, MRPL46, ADGRB3, POLR2M, RPL23A, RAD52, THOC5, NDUFC1, LOC153684, H2BC15, TBC1D16, TEAD1,
ZNF366, HPSE, FRRS1L, MIR767, CARMN, TRIM47, TP53TG5, MYL12A, EFCAB6, ADARB1, ANKH, FCAR, SPEN, GGH, GALK2, CD177, SPDYE3, AJM1, SNRNP35, ST3GAL2, NTN3, CREB3, MIR3679, OR8A1, STARD3,
BCKDK, CYTH3, MLLT10, HUS1B, TCIRG1, PFDN1, HDAC3, MIR4674, DRC5, SGSH, EPHA4, ANKRD30BP2, MRGPRF, RHOG, EIF4EBP3, PRSS1, MIR520G, RMRP, DDX28, OR5M9, ELAPOR2, SHARPIN, ZNF112, TMEM219, MCMDC2,
TMEM41A, RRP15, ACP1, TYSND1, COPG1, TNFRSF18, GAS2L2, RPF2, HBA2, MAMSTR, ZSCAN5A, PPIAL4G, PISD, TMPRSS4, CXCL8, PRRC2C, TK2, IQCN, MIR33A, GRAPL, ZNF628, CDCP2, CFHR4, SLC7A1, AMT,
SIRT6, FUT2, SLC30A3, PTPRJ, DUSP22, TBC1D10C, PLEKHN1, ATP13A3, POGK, PMVK, CIBAR2, MAP2K5, LINC02870, GMCL2, SH3BP1, SOX15, DCSTAMP, HIBADH, GAPDH, SLC7A8, LALBA, ZSWIM4, ASTL, ATP5F1D, ANXA8,
CLDN20, PET100, SLC6A7, PTPRA, SULT6B1, MIR320A, TIMM9, CCDC51, TNFSF9, DST, GLYCTK, NDUFS8, LIPK, FLT1, GCNT7, FBN2, GFM1, PCNA, RPS10P7, HORMAD2, SCG2, MS4A10, KCNN1, SENP1, SAV1,
GPR146, ADGRE5, JPT2, TRIM16L, MED12L, CHEK2P2, YAP1, STX18, SALL2, TOP2A, TWNK, ERI2, ARFRP1, SLAMF8, EHBP1L1, GLYATL1, KRT17, MIR4434, TMED6, SGCG, ING4, C3, PGLYRP1, MAPK15, MFSD6,
ZC3H4, CD3G, PKN1, TIMM13, DNAAF1, GCLC, TRIM4, MGC72080, RBM8A, EEPD1, CEP72, UHRF1, UGGT1, CPNE9, IFITM5, DUSP1, ATP8B4, MED7, VPS45, ITPRIPL2, SPC24, PLAGL2, ZNF292, NAV2, SPRR2B,
PITPNM2, VAV2, SUGP1, ZP2, SERPINB1, MIR1292, SHPK, SPATA2, NTHL1, TMEM91, FOSL2, TMEM192, LOC100130987, NANOS3, MAPK8IP1, RAB38, SLC25A2, PTPA, JUN, YPEL3, KANSL1L, MRPS18A, TECR, MILR1, YIPF5,
HEATR6, NFASC, CYP3A43, MIR4703, CSPG4, CTNNAL1, ANKLE1, MRPS18C, TMEM217, PPP1R14B, MIR922, PRSS53, SET, BLK, SNORD105, PRR5, ANGPTL6, HSDL1, GPR21, ZNF786, YTHDF3, EPG5, WDR83, LEPROTL1, ITIH4,
ATP6V0A2, SLC5A7, BRD4, ZNF57, PNPLA6, CCR9, VENTX, CAPG, NUBP1, MIR541, AGXT, KLHDC8A, SAA1, PTN, LOC440700, H2AP, WDR54, GUCY2C, MIR92B, BRD3OS, MIR210, USP49, OR6C3, CSE1L, SIRPB1,
LYPLA2, AQP12A, EN2, NFS1, FABP3, MYH7, TLE3, TMA7, EDF1, ACTG2, PLEKHM3, LINC00235, TOR1B, TESK1, SMAD7, ALDH9A1, MIR4461, PRRX1, APMAP, CLCC1, EBF4, SLC29A2, MIR3654, KCNA3, CAPSL,
MATN3, SACK1F, LAMA5, B3GNT2, RHBDF1, KPRP, DNTTIP1, MIR193B, SH3YL1, CTDSP1, SLFN12, TMEM9, SPAG4, MIR9-1HG, OPALIN, POLRMT, CDK3, CALHM3, TACR3, SNORA68, BRAF, TM6SF1, SCRT1, RPL7L1, GFUS,
MIR4489, PGAP1, YJU2B, S1PR5, MIR4665, AKT2, OTOL1, EFHD1, AUTS2, S100A6, ANGPTL2, CBY1, NPPB, RNASEH2A, CT55, RNASEH2B, MMRN2, KCP, SAP30BP, ZAR1, KPNA3, PPP1R1A, KLF7, TANGO6, MIR4667,
GRK5, GRM4, RAB12, FAM163A, TF, GCK, SLC5A12, PADI2, KREMEN2, C2CD2L, DEPDC4, IFI16, BIN1, ZNF414, TBC1D3B, PNKP, HELQ, PPP1R3G, LOC200772, PDE4C, RNF144A, ODAD3, MIR589, C19orf47, TLR6,
LOC100630918, CYP2D6, CHRNA3, C16orf96, INPP5B, HPCAL4, PPP6R3, ZNF281, LOC100128076, XIRP1, RUSC1, MEG8, MIR3935, P2RY2, ASGR1, ZBTB41, RPS25, SLC45A3, TMEM141, RNF220, LENG9, TTC28, CCDC170, PTGER1, PLD3,
EHD1, ISOC2, ALDH16A1, S100A10, POLD1, RETREG3, VAMP5, METTL6, NAA16, GPRIN1, DIABLO, SF3B1, MIR3120, AKIRIN1, LINC00029, CELF6, MFSD6L, ADCY6, POMP, PSME4, KRTAP13-2, NMT1, SEMA3B, PHACTR1, SMARCB1,
MAU2, RTN4IP1, PITHD1, RAPGEFL1, ERG, TSC2, ST3GAL5, SRRM4, CYP2D7, TGFB2, RFX7, P4HTM, ERRFI1, MORF4L1, GPI, OGT, AZGP1, CTNS, TVP23A, RHOT1, LIPT1, TGM2, LZTFL1, P2RY11, NUB1,
HOXC4, PDLIM4, LIPJ, GNLY, CDKN1C, MCEMP1, DOCK2, INPP5E, RAB8B, CCDC6, ZNF732, TSC22D4, PARP1, TBX6, NAV1, ARF1, CYGB, NBPF6, WHAMMP2, SLC23A3, APEX1, FAM76B, RASSF3, OR5B3, LOC100288778,
PIK3CD-AS1, RNF121, CACNG2, JOSD2, MATK, RGP1, FBL, MIR431, TBC1D23, SLC52A3, MEAK7, SEMA6C, NOSIP, PRDX3, GOSR2, AWAT2, PPP1R2, COA7, LTBP2, MELTF, ATXN3, RAB43, C9orf43, PCNX3, LRRC43,
ARAP3, GSTT1, SLC2A10, SCAF4, C22orf23, ASB18, BPIFA1, AGAP11, LTAP1, FAM156A, TNFRSF21, TMOD4, TLR2, CNRIP1, TAOK2, RSPO1, UBE2S, MBTPS1, LRFN4, GBP1P1, ELOB, BLOC1S1, TCF20, MIR1200, LYPD1,
SMOC1, MIR548I2, ABCB8, MIR4800, LMNB1, SERTAD1, NYX, COPS2, PPM1N, KLF10, ELOVL5, MLLT10P1, SNORD86, PSMC3IP, MIR550A1, KRT222, HOXB8, JMY, CD3D, PTPN12, LRRIQ1, SUFU, IFITM3, RIPK4, FLJ23867,
TNFRSF1A, RPLP2, TFPI2, RELL2, ATAD1, GNAI2, C20orf173, IGFBP2, SIX4, RASGRF1, SMARCE1, PSPN, FUZ, ADPGK, LOC81691, PNPLA1, FBXO45, MIR4511, MDFI, CR1, C2CD2, SPRR2C, ARPC5, MIR216B, OR6K2,
SIGMAR1, FAM241B, TXNDC15, KLHL20, PELI1, CFP, TNP2, ARSJ, GBA2, GAS2L3, RNF41, PRLR, MED25, CUL3, TUBA4B, MYSM1, SNORD80, RIN1, CLPS, RNF113B, USP32, LOC400620, PRPS1, TIPRL, BMPR2,
DNASE1L1, NUMBL, KCNK16, PHF20, OR8B2, HTT, XKR8, PRKCSH, STK32C, MIR4657, FAS, PXT1, SNORD4A, G0S2, ANKRD63, BLCAP, CCDC60, SNORD76, MIR181D, GLIPR1L2, MCPH1, PRAF2, LENEP, MRPL44, ASPRV1,
MLH3, PCDHGC5, HIPK4, TRIB1, PRDX1, GUCA1A, TEX15, NAA15, SLC22A10, TMPRSS2, WEE1, OXNAD1, TRIM78P, GTPBP4, LOC253044, SLC7A4, CD58, COX19, LOC100507501, DOCK8-AS1, SNORD42B, CFAP96, CCDC183, FERMT2, RNF182,
CNOT6, KCNN3, RPL35A, LELP1, ANP32D, UBE2E1, EVA1C, SYNPO, SNORA51, POLR3C, TXNRD3, ECSCR, LAIR2, MIR375, RRAD, GPR174, PATE3, MIR214, PPP1R12C, P2RX5, SLC25A38, CIMAP1A, OSCAR, PPIEL, MOV10,
MIR4695, MIR518C, GZMM, SUV39H2, PLGRKT, EFNA2, NTPCR, SLC7A6OS, LINC01588, CARD14, PRPF8, POLR2F, SNRPE, ICAM5, IGIP, PRMT7, CMTR1, KLF3, RXFP2, IL13, CHST3, LINC00323, HDHD2, SLC25A42, ATG14,
CBFB, DUSP14, ANO9, TUBB4A, RAB31, C1QTNF3, EIF3D, C22orf39, SNORD83B, DEFB134, GGCX, TNFRSF10A, GSTT4, LGALS17A, MYLK3, VRTN, GPKOW, TAS2R46, DOLPP1, LINC01555, CDC7, TGM5, IAH1, CDCA3, SNORD42A,
IBA57, STUB1, SNRPD1, ARF6, FOXN4, SNORD57, EIF3L, IFT140, ATRAID, KCTD16, MROH9, KRT35, TSPAN16, PLD4, APCDD1, H4C7, SHKBP1, KLHL5, TAGAP, FOXF1, MAP7D1, LOC100507634, KLRK1, ZNF579, MIR203A,
PGBP, PRDM12, CD151, MIR548AN, PKNOX1

Set: RBPJ
recombination signal binding protein for immunoglobulin kappa J region. The protein encoded by this gene is a transcriptional regulator important in the Notch signaling pathway. The encoded protein acts as a repressor when not bound to Notch proteins and an activator when bound to Notch proteins. It is thought to function by recruiting chromatin remodeling complexes containing histone deacetylase or histone acetylase proteins to Notch signaling pathway genes. Several transcript variants encoding different isoforms have been found for this gene, and several pseudogenes of this gene exist on chromosome 9. [provided by RefSeq, Oct 2013] (NCBI Entrez Gene Database, 3516)
Link: http://www.ncbi.nlm.nih.gov/gene/3516
